Cell type: Lake et al.Science.Ex3, Brain
Species: Homo sapiens
Database: CellMarker 2.0
Cell Ontology: CL:0000540
Papers: Neuronal subtypes and diversity revealed by single-nucleus RNA sequencing of the human brain. Science (New York, N.Y.) 2016 (PMID 27339989)
Tissue: Brain
Condition: normal

Marker genes (4):
- NTNG1 (netrin G1): single-cell sequencing (PMID 27339989)
- VIPR2 (vasoactive intestinal peptide receptor 2): single-cell sequencing (PMID 27339989)
- TRPC3 (transient receptor potential cation channel subfamily C member 3): single-cell sequencing (PMID 27339989)
- VAV3 (vav guanine nucleotide exchange factor 3): single-cell sequencing (PMID 27339989)
